# GO0043117 positive regulation of vascular permeability

Organism: Mus musculus
Source: miEAA, miRWalk GO mature

microRNAs (5):
mmu-miR-150-5p mmu-miR-16-5p mmu-miR-20b-5p mmu-miR-340-5p mmu-miR-93-5p
